Organism: Mus musculus (genes given as human orthologs)
Source: Harmonizome dataset MPO Gene-Phenotype Associations
Set type: phenotype
Association: gene-phenotype associations from phenotyping studies of knockout mice
Measurement: association by various assays depending on phenotype

Genes (135):
- ABCB11 (ATP binding cassette subfamily B member 11)
- ABCB4 (ATP binding cassette subfamily B member 4)
- ABL1 (ABL proto-oncogene 1, non-receptor tyrosine kinase)
- ACOX1 (acyl-CoA oxidase 1)
- ACVRL1 (activin A receptor like type 1)
- ADA (adenosine deaminase)
- AHR (aryl hydrocarbon receptor)
- AKT1 (AKT serine/threonine kinase 1)
- ALMS1 (ALMS1 centrosome and basal body associated protein)
- ARG1 (arginase 1)
- ARSG (arylsulfatase G)
- ATF4 (activating transcription factor 4)
- ATG5 (autophagy related 5)
- ATP7B (ATPase copper transporting beta)
- BIN3 (bridging integrator 3)
- BIRC6 (baculoviral IAP repeat containing 6)
- BPNT1 (3'(2'), 5'-bisphosphate nucleotidase 1)
- BRD4 (bromodomain containing 4)
- CBS (cystathionine beta-synthase)
- CCR1 (C-C motif chemokine receptor 1)
- CCR5 (C-C motif chemokine receptor 5)
- CDKN1B (cyclin dependent kinase inhibitor 1B)
- CEBPA (CCAAT enhancer binding protein alpha)
- CLCA2 (chloride channel accessory 2)
- CLN3 (CLN3 lysosomal/endosomal transmembrane protein, battenin)
- CP (ceruloplasmin)
- CRH (corticotropin releasing hormone)
- CSF1 (colony stimulating factor 1)
- CTBS (chitobiase)
- CTHRC1 (collagen triple helix repeat containing 1)
- CYP19A1 (cytochrome P450 family 19 subfamily A member 1)
- CYP2E1 (cytochrome P450 family 2 subfamily E member 1)
- EGFR (epidermal growth factor receptor)
- ENTPD5 (ectonucleoside triphosphate diphosphohydrolase 5)
- ERCC1 (ERCC excision repair 1, endonuclease non-catalytic subunit)
- ERCC5 (ERCC excision repair 5, endonuclease)
- FAH (fumarylacetoacetate hydrolase)
- FAS (Fas cell surface death receptor)
- FASLG (Fas ligand)
- FOXM1 (forkhead box M1)
- FOXP3 (forkhead box P3)
- GLB1 (galactosidase beta 1)
- GLMP (glycosylated lysosomal membrane protein)
- GNMT (glycine N-methyltransferase)
- GOLM1 (golgi membrane protein 1)
- GPAM (glycerol-3-phosphate acyltransferase, mitochondrial)
- GRN (granulin precursor)
- GSK3B (glycogen synthase kinase 3 beta)
- GSTZ1 (glutathione S-transferase zeta 1)
- GTF2IRD1 (GTF2I repeat domain containing 1)
- HADHA (hydroxyacyl-CoA dehydrogenase trifunctional multienzyme complex subunit alpha)
- HEXA (hexosaminidase subunit alpha)
- HEXB (hexosaminidase subunit beta)
- HGF (hepatocyte growth factor)
- HHEX (hematopoietically expressed homeobox)
- HJV (hemojuvelin BMP co-receptor)
- HMGCL (3-hydroxy-3-methylglutaryl-CoA lyase)
- HNF1A (HNF1 homeobox A)
- HR (HR lysine demethylase and nuclear receptor corepressor)
- HSPG2 (heparan sulfate proteoglycan 2)
- IKBKB (inhibitor of nuclear factor kappa B kinase subunit beta)
- IQGAP2 (IQ motif containing GTPase activating protein 2)
- JAK1 (Janus kinase 1)
- JARID2 (jumonji and AT-rich interaction domain containing 2)
- JUN (Jun proto-oncogene, AP-1 transcription factor subunit)
- KMT2B (lysine methyltransferase 2B)
- KRT8 (keratin 8)
- LIF (LIF interleukin 6 family cytokine)
- LIPA (lipase A, lysosomal acid type)
- LRP1 (LDL receptor related protein 1)
- MAN2B1 (mannosidase alpha class 2B member 1)
- MAN2C1 (mannosidase alpha class 2C member 1)
- MANBA (mannosidase beta)
- MAP2K4 (mitogen-activated protein kinase kinase 4)
- MDK (midkine)
- MED1 (mediator complex subunit 1)
- MET (MET proto-oncogene, receptor tyrosine kinase)
- MIR122 (microRNA 122)
- MMUT (methylmalonyl-CoA mutase)
- MPV17 (mitochondrial inner membrane protein MPV17)
- MST1 (macrophage stimulating 1)
- MTF1 (metal regulatory transcription factor 1)
- MYB (MYB proto-oncogene, transcription factor)
- NAGLU (N-acetyl-alpha-glucosaminidase)
- NCOA6 (nuclear receptor coactivator 6)
- NCOR1 (nuclear receptor corepressor 1)
- NEU1 (neuraminidase 1)
- NGFR (nerve growth factor receptor)
- NOS1 (nitric oxide synthase 1)
- NOS3 (nitric oxide synthase 3)
- NOTCH1 (notch receptor 1)
- NR1H4 (nuclear receptor subfamily 1 group H member 4)
- PCTP (phosphatidylcholine transfer protein)
- PEMT (phosphatidylethanolamine N-methyltransferase)
- PEX11A (peroxisomal biogenesis factor 11 alpha)
- PHIP (PHIP subunit of CUL4-Ring ligase complex)
- PITPNA (phosphatidylinositol transfer protein alpha)
- PKD1 (polycystin 1, transient receptor potential channel interacting)
- PPARA (peroxisome proliferator activated receptor alpha)
- PPARG (peroxisome proliferator activated receptor gamma)
- PRKAG1 (protein kinase AMP-activated non-catalytic subunit gamma 1)
- PROS1 (protein S)
- PSAP (prosaposin)
- RAF1 (Raf-1 proto-oncogene, serine/threonine kinase)
- RB1 (RB transcriptional corepressor 1)
- RB1CC1 (RB1 inducible coiled-coil 1)
- RELA (RELA proto-oncogene, NF-kB subunit)
- RFX5 (regulatory factor X5)
- RGN (regucalcin)
- RPS6 (ribosomal protein S6)
- RTN4RL1 (reticulon 4 receptor like 1)
- SCP2 (sterol carrier protein 2)
- SIK3 (SIK family kinase 3)
- SIRT7 (sirtuin 7)
- SKP2 (S-phase kinase associated protein 2)
- SLC13A5 (solute carrier family 13 member 5)
- SLC20A1 (solute carrier family 20 member 1)
- SLC22A5 (solute carrier family 22 member 5)
- SLC27A5 (solute carrier family 27 member 5)
- SOD2 (superoxide dismutase 2)
- SPTA1 (spectrin alpha, erythrocytic 1)
- TAB2 (TGF-beta activated kinase 1 (MAP3K7) binding protein 2)
- THEM4 (thioesterase superfamily member 4)
- TIMP3 (TIMP metallopeptidase inhibitor 3)
- TK2 (thymidine kinase 2)
- TLR2 (toll like receptor 2)
- TLR4 (toll like receptor 4)
- TSC1 (TSC complex subunit 1)
- TTC7A (tetratricopeptide repeat domain 7A)
- TWIST2 (twist family bHLH transcription factor 2)
- UACA (uveal autoantigen with coiled-coil domains and ankyrin repeats)
- VPS54 (VPS54 subunit of GARP complex)
- VTI1B (vesicle transport through interaction with t-SNAREs 1B)
- WASF1 (WASP family member 1)
- ZDHHC13 (zDHHC palmitoyltransferase 13)

Gene set: abnormal liver lobule morphology
any structural anomaly of the polygonal structure of the liver that consists of hepatocytes radiating outward from a hepatic vein (Mammalian Phenotype Ontology, MP_0008987)
Link: http://www.informatics.jax.org/searches/Phat.cgi?id=MP:0008987
